Disease: articulation disorder
Species: Danio rerio
Database: Alliance of Genome Resources disease annotations
Description: A speech disorder that involves mispronouncing speech sounds by omitting, distorting, substituting, or adding sounds which can make speech difficult to understand.
Identifier: DOID:4186
Synonyms: articulation disorders; articulation impairment; developmental articulation disorder; developmental articulation disorders; disarticulation disorder; disarticulation disorders
Parent terms: is a speech disorder
Child terms with annotated genes: stuttering (1); Dysarthria (1)
Evidence codes: IEA electronic annotation

Associated genes (4):
- cntnap2a (contactin associated protein 2a): implicated via orthology, IEA based on CNTNAP2 (Hsa)
- cntnap2b (contactin associated protein 2b): implicated via orthology, IEA based on CNTNAP2 (Hsa)
- f5 (coagulation factor V): implicated via orthology, IEA based on F5 (Hsa)
- foxp2 (forkhead box P2): implicated via orthology, IEA based on FOXP2 (Hsa)

Further genes annotated to more specific terms (2):
ap4e1 polg
